PMC12646666-jci-135-176403-s292.pdf-1-MAF_MAF
Homo sapiens, Harmonizome dataset Rummagene Transcription Factor Associations 2026

Study: PMC12646666
Set type: transcription factor
Association: gene-transcription factor associations from automated text-mining of biomedical literature
Measurement: association by text-mining

Genes (22):
ARL6IP1, CHORDC1, CPT1A, ENDOD1, GDPGP1, HECA, IPO8, MFSD6, MIER3, NAA30, NMRAL1, NSUN4, RBBP8, RNF115, RSBN1L, RTCA, SCP2, SLC31A2, STARD4, UGCG, ZNF319, ZPR1
